Set: EGR4 human tf ARCHS4 coexpression
Species: Homo sapiens
Database: Enrichr library ARCHS4 TFs Coexp
Set type: genes whose expression correlates most with the named gene across public RNA-seq samples
Resource: http://amp.pharm.mssm.edu/archs4

Genes (299):
NT5DC3 PNPO TMEM8B PON3 QPCT EGR3 USP51 C11orf71 GSTM3P1 AKAIN1 PRXL2C PLCH1 SLC7A8 SSR1 GUCY1A1 GLRB CSNK1A1 RPSAP33 ELL2 SLC7A2 RP11-162O14.1 PARM1 LGMNP1 CPEB4 MEIS2
TMED4 FICD NR4A1 POU2AF3 ZNF331 CMTM8 OCLN TRIM49D2 HADHAP1 NFKBID CDC42BPA BEX5 RP11-248E9.7 FAP RP4-635E18.9 DENND4A RP11-33B1.1 KCNMB2 ELAPOR1 FNIP1 MIER1 DOP1A AIG1 PAM KRT18P52
MBOAT4 KCNC4 RP11-1099M24.7 NKX2-2 TMEM52B NR0B1 ST18 PAX6 CPNE8 TMEM14A PEMT PHAF1 SSR4 CEP15 RP11-162O14.2 KCNA5 CNNM1 RP11-16E23.4 NR4A3 CNTN1 ARL1 GLRA3 EGR2 CXXC4 NMBR
RRAGD RAB3B SCAPER NPC1L1 GPR155 TTR CHGB PLCXD3 RPS11P5 ACOXL TM4SF4 FRRS1L NOL4 SEC22B ZDHHC2 GPR119 SEC11C ARHGAP1 PRORSD1P ABCC8 CICP12 ERO1B TENT5A ENPP2 FXYD6-FXYD2
CRYBA2 RP11-446E9.1 GRIA3 KRT18P8 CADPS DNAJC12 RP11-182I10.2 QDPR ABCA5 PAK6 RGS4 SSTR1 CHORDC2P ST8SIA3 RAB21 ATP6V1G1 LIN7C GCH1 ARFGEF3 TSPYL1 COA3 HAUS2 AMER3 UCN3 BTC
RAB26 NR4A2 ZNF280B BMP5 TBL1X REEP3 FYB2 TSPAN7 CD99L2 KDF1 CTD-2014N11.1 ZNF202 SPP1 AC244489.1 SCG2 KCNK16 ZBTB14 FXYD2 FAM167A MPC2 SUCLA2P1 SLC35F5 NCOR1P1 SKA2P1 MAN1A1
KCNH6 FAM177B SAR1B REEP5 TAF8 RNASEK GAD2 NFE2L3P1 GSTO2 SAMD5 ISL1 SCG5 RP11-385J1.3 POU6F2 AC002310.10 AC009502.1 RP11-10L12.1 ARX ACVR1C WFS1 SCGN TMEM236 SERTM1 INO80D TTC39A
ENPP5 SPCS2P4 MOB1B BAG3 ZNF621 ATF3 PER2 SLC25A53 RP11-278J20.2 DNAJA4 FOLR2 ERLN SGPP2 RGPD5 TMIGD3 RP11-460G11.2 SLC30A8 TPT1P14 TCF15 PALS2 BTG2 PTPRN ADGRG2 HEPACAM2 GCG
NEUROD1 CSGALNACT1 RP11-173M1.5 PER3 BEX1 PCSK2 RFX6 RIMBP2 SLC25A46 RP11-204M4.2 LCLAT1 SCG3 CPE SEC24D FAAH2 FAM24B RBM11 GOLT1A PHKG1 BEX2 NAA20 ANXA7 NEURL1 NIFKP8 SCGB2A1
TPD52 PPY ENAM TUSC3 WNT4 TSNAX KCNK3 APOL2 SYT16 MAP1LC3BP1 NAF1 GCNT1 MTMR7 TDRP MYO3A SSTR3 DNAJC16 DAP3P2 CGRRF1 ATP6V1D GC PTEN MIDEAS GIPR CD99
ALDH1A1 FAM3B LDHAL6B GAS2 HMGCLL1 CFC1B CYSTM1 GNAI1 EGR1 PIGK USP2 PRELID3B RIN2 TTC8 RP11-2H8.4 PTGFR CNTN4 USH1C MRNIP PTPRN2 SSTR2 SRMP2 VWA5B2 SVOP PCSK1N
TRIP11 GLS SUCLA2 C1QTNF9 RAB33B SHISAL2B TMEM17 CBX6 TMEM59 NPAS4 CTD-2562G15.2 METTL25B TVP23B TMEM176B RNPS1P1 C2CD4A VWDE TMED6 CFC1 FFAR1 PPY2P ZNF969P CACNB2 GNG10
